ZNF544 (zinc finger protein 544)
Homo sapiens, ChIP-Atlas target genes

Method: ChIP-seq peaks within 1 kb of the transcription start site, averaged over public experiments; at most 1,000 genes are listed

Genes ranked by mean peak score (1000):
CASC3, L1CAM, HTR5A, STAT6, GLRA1, IQSEC3, XKR7, NPAS4, RAB37, CELSR3, EPHA10, CPLX2, BARHL1, SCRT1, SST, MAPK8IP2, INSM2, SNAP25, LHFPL5, MTRNR2L2, CHGB, HES3, AP3B2, HPCA, NPPB,
UNC80, KCNK12, CYB5R4, GDAP1L1, MTRNR2L8, STMN3, CHRNB2, SRRM3, PTPRN, RANBP3, VWC2L, GRM1, SEZ6, OGDHL, SCRT2, SLC12A5, ANK1, SLC39A3, NTSR2, WDR36, CHGA, CYP4F11, PDE1C, VGF, HS3ST2,
SCGN, OPRM1, GJA10, MMP24, INTS12, GSTCD, CDK5RAP1, CCDC92B, SVOP, CRH, NRSN1, PAXBP1, PIK3R3, GTF3C3, KANSL3, SLC7A6OS, PRMT7, VWA7, MTF2, CHRM4, DNAJC6, KDM3A, FRA10AC1, NDUFAF5, ESF1,
TMEM181, ELOVL2, TRIP4, S100A8, LRRC59, PGBD5, STAT3, RFC1, MRPL39, H4C12, NME1-NME2, NME1, PDE4C, COX16, NUF2, KCNH6, USPL1, KLF11, HMGB1, TBC1D19, STX16, PTPRS, PLEKHM3, GRIA2, GRM2,
IRF9, ARHGAP24, MARCHF4, WDR74, TPH2, MNAT1, PRMT5, DPY19L4, TACO1, TMEM242, MED23, HTR1A, LEMD3, FAM227B, DTWD1, SAR1B, BMS1, NDUFAF1, CDIP1, SYP, RAD54L2, SMARCD2, HRH3, CTXN2, MITD1,
AAR2, NUP54, KCNH4, EVI5, COPS7B, MARCHF11, GPR78, GPR6, CLVS1, WASHC2C, NMS, MFF, IPO4, SLC45A4, DCAF10, CPNE9, ZNF165, HMGA1, CCDC88A, TAF5, NDUFS3, KBTBD4, SCAMP5, TVP23B, NRSN2,
MRPL44, CSTF1, AURKA, SPRING1, RNFT2, LONP2, CDC16, ABCC11, SIRT4, GCFC2, AARS2, ZNF461, RBM28, ATP6V1B2, CWC25, DDX1, TBL3, MRPS18C, HELQ, ASGR2, ZNF527, SCG3, SPDYE14, SPDYE10, PSMF1,
LAMP1, G6PC3, SEZ6L2, ASPHD1, MRPL21, IGHMBP2, NDUFA12, PSMD3, PCSK1, WDR24, TRIM67, OPA1, DUS1L, TTI2, METTL9, C17orf75, PAQR4, ZNFX1, NEURL2, DCP1A, CTSA, CTNNB1, RPH3A, CPNE4, NPDC1,
KCNJ15, ANKRD36, NRL, SNRPB, RABGGTA, PET117, KAT14, STX18, RANBP2, H4C3, SLC25A21, AIP, SMG8, RPTOR, TTI1, RPRD1B, RPS7, VPS25, SNRPB2, HEMK2, HDAC2, CENPA, CCNC, FOXJ3, DSTYK,
SLC30A6, ZNF292, TUBGCP3, DRG2, AURKAIP1, ARL6IP1, C4B_2, C4B, TMEM101, FAM163B, TOMM5, ZNF878, PEX3, ITGB3BP, EFCAB7, IFT38, ADAT2, SCFD1, KCNB1, SF3B6, H4C11, FAM228B, CCNL1, NUP107, EBAG9,
ACSL6, ZNF579, ZNF23, FAN1, POLR2J3, DNER, KATNA1, SF3A3, RBSN, KDM1A, ZNF473, VRK3, BICDL1, ZMPSTE24, GPR158, NOC3L, RAB5IF, HBQ1, SUGCT, MPLKIP, TSPAN10, NPLOC4, RBBP5, NSFL1C, DUS2,
DDX28, C19orf53, USP14, TIGD1, EIF4E2, TEFM, TBC1D13, COL6A1, XKR4, TOP3B, TMEM179, RTEL1, BCL9, EIF2D, LMF1, COMMD1, CCT4, POLDIP3, ABCA3, STK25, LAMTOR5, DIABLO, SLC44A1, SLC35A3, NDUFS4,
BTG1, DHDDS, SSBP1, CCDC86, TSFM, SAYSD1, INTS5, C8orf33, AATF, PRDX1, JRK, TSLIG3B, TEF, GALK2, FUS, COPS2, AP3S2, ANKRD36C, ALKBH3, EIF2B5, TAB1, RRP15, POLR2C, WDR11, RNF130,
GINS3, ZC3H6, SNAP47, RTTN, JMJD4, PMVK, TRMT61B, MRPL45, EIF1AD, BANF1, SLC24A1, INTS14, COMMD2, UTP11, TMA16, C18orf21, SOS1, PTP4A2, LDAH, RAD50, PIGL, ODC1, FMNL3, FASTKD1, DRAP1,
C11orf68, HERC5, FBXL17, RPS15, NHLRC1, HEATR5A, RPL10A, PLCH2, FANCL, ANP32E, PBLD, NOL7, MRPL53, HNRNPH3, XRN2, TM9SF1, PGRMC2, WTAP, SOD2, MRPL16, TRAF6, RAG1, DCAF11, TATDN3, NSL1,
TUT1, SLC35F5, SLC25A51, CALM1, SLBP, NCOA5, PDHB, GTF2H2C_2, GTF2H2, DMAP1, TRDMT1, RBL1, MOB4, FAM237A, NOL8, DNAJC25-GNG10, DNAJC25, CENPP, YARS1, S100PBP, MRPL40, LARP1, HIRA, CRB1, LEMD2,
INO80C, WASHC2A, TRIAP1, MRPL3, EIF4A3, E2F6, XKR9, RPL38, LACTB2, EIF3B, EEF1AKMT4-ECE2, EEF1AKMT4, ALG3, TAMM41, SCG2, RPL37, KRR1, USP4, LOC112694756, ZKSCAN4, TNRC6B, MBTPS2, DRD2, GOT2, BBS1,
RIF1, NR1H3, ACP2, EXD2, MRPS31, MEX3D, H4C4, MTBP, MRPL13, HAPSTR1, VTA1, NMBR, GID8, EIF3F, DIDO1, UBOX5, PCNA, FASTKD5, EIF2B3, CETN3, CDKN2C, C12orf57, TMEM167B, ABT1, UNC13A,
SYN1, SLC6A5, PTGES3, NPRL2, CYB561D2, CPSF1, CATSPERG, USP30, TRIB1, SLC25A36, C2CD5, UQCC6, BAZ2A, SUMF1, SRP54, CHD8, WDR48, TTLL4, SCN11A, PARL, LTBR, CDK5RAP3, NOP16, HIGD2A, ZNF843,
ZBTB4, POLR2A, AGGF1, ZNF205, SNRPD1, ABCC6, RPLP1, RHOT2, LRRC37A3, TRUB1, TEX19, RPL27, GPR137, ACSF3, TINF2, RPL31, NAGK, MTIF2, GABRG2, LOC110384692, H3C3, GPATCH3, C4A, BAZ2B, ALG1,
MCOLN1, FAM53C, CDC25C, CBS, TMEM106B, SUMO1, NDUFAB1, CCDC107, IDH3B, CSTPP1, SRFBP1, SREK1IP1, CWC27, ALKBH2, ZSCAN22, PRRG2, NOSIP, MTHFD1, RBM12, PLS1, OSBPL8, NOL10, H1-2, CPNE1, VPS29,
UCKL1, RPL37A, RAD9B, MRPS35, KDM8, TRIM44, LRIF1, GEMIN7, PPP4R3B, NIP7, NDUFS7, H4C8, COG8, CDIPT, THUMPD1, SPOP, SOX8, MIS18BP1, NSUN5, HSP90AB1, FITM2, CDH23, ACSL3, TXNDC9, RPL29,
NOP58, EIF5B, DHRS4, MRPL1, TOB2, SNX5, PDE12, MGME1, MEST, LACC1, FBLL1, CCDC122, ACTL6B, SEC14L1, IKZF3, GADD45A, DDX19A, CFL2, ALG10B, RUNDC3A, RPS13, NET1, GOSR1, FERMT1, CALM2,
CAAP1, ATXN2L, UBAP2, RABGGTB, NCBP3, MRPL19, MED31, MAPK8IP1, MAD2L1BP, CITED2, CCDC126, CBFA2T2, C17orf100, RRP1B, LRP6, LARS2, HSF2BP, CACYBP, ATIC, ZNF829, ZNF568, RPS3A, EXOC2, WASHC4, TRPM3,
PAFAH2, NFAT5, EZH1, CMTR2, AKAIN1, ZNF629, TRIM74, TMEM222, SUPT7L, SLC4A1AP, SEC23A, MEIS1, YBX3, TSEN54, RPS3, RABGEF1, POLR3E, POLE4, CASKIN2, USP37, TMEM41A, MEMO1, CNOT9, TTC32, DPP10,
PSMA1, CX3CL1, CFAP20, UGGT1, NUP62, IL4I1, HEXB, ATF5, UBE2Q1, THOC1, KRABD2, INO80B, IFT56, TCF12, PHF3, ATRN, KMT2D, TBL1X, DNAJC2, KRI1, DPH1, COPS8, ZNF148, TSN, SYNDIG1L,
SECISBP2L, RUVBL1, NSA2, KNL1, H3C2, GLS2, GFM2, EEFSEC, CCAR2, SRSF1, NLE1, NABP1, ALG10, MTHFD1L, MRPS2, PIERCE1, VSX1, RRP8, ILK, HNRNPA1L2, FAM133B, ARHGEF12, AQR, PSMD1, NUFIP2,
LOC101928764, UQCC1, SCNM1, PTCD3, POLR1A, NXF1, LYSMD1, LHX3, KAT6A, IFTAP, H4C15, H4C14, FOXQ1, EFTUD2, DNAAF19, TSR3, TOR1AIP1, SURF6, MRPL58, MC1R, GNPTG, EPM2A, CPPED1, ADPRS, SPACA6,
NID1, CLK1, CCZ1B, BUD13, ZFYVE27, TSEN15, TRMT6, CDC50A, PBRM1, MCM8, GNL3, DBI, C2orf76, BLOC1S6, ZNF566, ZNF565, ZNF219, ZNF146, WASF2, UBB, PRKDC, NUP153, NAA20, MRPS15, MDP1,
MCM4, CCDC59, YIF1A, VIP, SLC38A2, PRLHR, PAQR7, HNRNPD, EDC4, CNTRL, C6orf89, C5, RNF187, RIOK2, DTD2, DPP9, SRSF2, MFSD11, COASY, TMEM248, RNASEH1, FAAH, C10orf88, TRA2B, TMEM230,
SRRT, REXO4, PRRC2B, GCLC, ERCC6L2, CYCS, VPS72, RUSF1, PCID2, CUL4A, COMMD9, ATP5F1E, SRSF7, SLC25A10, GEMIN6, FASTKD2, SRSF5, SEC13, RPL5, MRPS22, MAZ, LSG1, COX7A2, BNIP1, SPEF2,
RRM1, LCK, ILF2, TNFSF4, SECISBP2, MRPS10, ILF3, GSTA4, GSR, UGDH, RPL36, MRPS17, ZNF280C, WFDC3, TOX4, THADA, SYT14, SPTLC1, RAB2B, PREPL, NOC4L, MAT2A, INTS6, DNTTIP1, DDX51,
CAMKMT, ANAPC11, ALYREF, AGK, TRIM46, TCFL5, SEC22B, KRTCAP2, G2E3, ERLEC1, ASB3, AP2B1, UCHL5, TSSK6, SSNA1, SNX17, RO60, NDUFA13, MLXIP, HBS1L, EIF2B4, ANAPC2, TOB1, PPFIA3, MLLT1,
ETV4, C19orf73, SLC25A13, RSPH3, GTF2B, ERCC3, CCND1, BSN, ZSCAN30, YBEY, SPAG4, SC5D, RTF2, RNF114, RBM45, RBBP9, MLST8, MCM3AP, HAAO, FKTN, CLCN7, ZCCHC7, PEPD, HEXIM1, HEXA,
CAPN10, ANKS4B, TTC4, SFT2D3, MMAA, KPNB1, H2BC17, H2AC17, WDR35, UBE2V2, UBE2B, TRMT2A, RIOK1, RANBP1, PCIF1, MTERF1, HM13, CDKL3, CAGE1, BOD1L1, BAIAP2, ANKEF1, ZNF221, TMEM98, TARS3,
LRRC47, LONP1, LCLAT1, GTF3A, COPS7A, CATSPERD, TJP1, SNRPC, RFXANK, MFAP3, HMGN4, FAM114A2, DYM, BORCS8, TTC33, RHOB, OR1E2, NSG2, KIAA1958, ECE1, DNAJC24, DCDC1, COPS4, CA10, HSDL2-AS1,
ARSB, POR, POLR1H, KLHL20, HDAC4, GTF3C5, GPRC5B, DNAJC11, ACY1, TMEM14B, SYNJ1, SLC7A5, SGTA, PCK2, NOL12, GPATCH1, GMPPA, FCF1, SLX9, AREL1, APOA2, NUS1, LUC7L2, KAT5, GLUL,
FMC1-LUC7L2, FMC1, EIF3G, COQ9, CIAPIN1, ATXN1L, ZBTB45, TRAPPC2L, TMEM208, SF3B5, SCN2A, RWDD1, RBM17, FBXL9P, ISM1, GALNS, CLEC16A, YAE1, TCEA2, SLX4IP, RMND5A, RMND1, RABGAP1L, POLR2J, ICAM1,
DCPH1, ZNF609, ZER1, USP40, NME6, LRIG1, KIAA1586, HECTD1, BOLA3, ZNF460, ZNF2, TDRKH, SSRP1, NGDN, SLMAP, PHF20, MARCHF7, MAN2C1, EPHX2, DYNC1I2, AP3S1, PPARD, NECAP2, MRPS23, MRPL12,
GINS1, EXOSC6, ZNG1A, AKAP10, XPO6, FASTKD4, SPRYD4, MRM3, GLOD4, ENO1, AGFG1, RGPD8, RGPD6, RGPD5, PYGB, PUS1, PNPT1, PIP4P1, NDUFA10, LMBRD1, EIF3CL, EIF3C, EBPL, CHEK1, ARL8B
